protein hydroxylation
Homo sapiens, Harmonizome dataset GO Biological Process Annotations 2023

The addition of a hydroxy group to a protein amino acid. (Gene Ontology, GO_0018126)

Link: http://amigo.geneontology.org/amigo/term/GO_0018126
Set type: biological process
Association: gene-biological process associations from curated gene annotations
Measurement: association by literature curation

Genes (14):
VPS33B, PLOD3, EGLN3, PLOD2, P3H2, ASPH, JMJD4, JMJD7, OGFOD1, VIPAS39, P3H4, PLOD1, P3H1, P3H3
